GO term: negative regulation of cholesterol import
Species: Mus musculus
Database: Gene Ontology annotations
Description: Any process that decreases the rate, frequency or extent of cholesterol import. Cholesterol import is the directed movement of cholesterol into a cell or organelle.
Identifier: GO:0060621
Parent terms: is a negative regulation of cholesterol transport; is a regulation of cholesterol import
Regulates: negatively regulates cholesterol import
Aspect: biological process
Evidence codes: IEA electronic annotation; ISO sequence orthology

Genes annotated directly (3):
- Adipoq (adiponectin, C1Q and collagen domain containing): involved in, IEA; ISO
- Apoa2 (apolipoprotein A-II): involved in, IEA; ISO
- Apoc3 (apolipoprotein C-III): involved in, ISO
